Organism: Mus musculus
Source: TFLink, small- and large-scale evidence

Targets (3):
- Apaf1 (apoptotic peptidase activating factor 1)
- Bglap (bone gamma carboxyglutamate protein)
- Il2 (interleukin 2)

Transcription factor: Xrcc6 (X-ray repair cross complementing 6)
